# ATPase activity (GO:0016887)

Organism: Caenorhabditis elegans
Source: WormEnrichr library GO Molecular Function AutoRIF Predicted zscore
Set type: genes predicted for the term from their co-expression with genes already linked to it

Genes (200):
acly-2 adpr-1 agef-1 alkb-8 ama-1 apc-17 atl-1 attf-3 B0511.12 bath-40 bltp-2 C01F1.6 C09D4.4 C10G11.6 C16A11.3 C32D5.10 cand-1 cept-2 chc-1 cip-2A clk-2 cmtr-1 cogc-1 cye-1 cyld-1
D1044.6 daf-2 dcaf-1 depd-5 dgk-4 dhc-1 dhhc-8 dna-2 dock-11 duo-1 ecps-1 eel-1 efa-6 F01G4.4 F22G12.4 F25G6.9 F41H10.3 F45F2.10 F48E8.4 F54B3.1 F54E12.2 F55F10.1 farl-11 fcho-1 fhip-1
fln-1 gex-3 gld-4 gpa-16 gsox-1 H05L14.2 hcp-1 hecd-1 him-1 hpo-11 hpo-27 hrde-1 hrpu-1 hsp-1 hsp-110 hsp-90 hum-1 hum-2 imph-1 inpp-4B ints-1 ints-2 K11H3.4 K12D12.5 larp-1
lat-1 let-363 let-711 let-765 lin-13 lin-36 lpd-3 lst-6 luc-7L3 M03C11.3 M04F3.5 M106.2 magu-1 marc-6 mask-1 mdt-17 mel-28 met-2 mon-2 morc-1 mrp-7 msh-6 mtm-10 mut-7 nefr-1
nhl-2 nmy-2 npp-12 npp-14 npp-21 npp-3 npp-6 npp-7 npp-9 nte-1 pad-1 par-3 par-4 parp-1 phka-1 phkb-1 picd-1 pid-5 pifk-1A pipp-4P pis-1 pld-1 pod-1 pole-1 ppm-1.D
pqn-20 pqn-87 prg-1 psme-4 ptc-1 R06F6.8 R10H10.7 R119.1 rbc-2 rde-1 rde-12 rike-1 rin-1 rme-8 rod-1 rrf-3 rtel-1 scc-2 scc-3 scpr-1 sec-16A.1 sec-31 sep-1 slmp-1 smc-4
smc-6 smgl-1 snf-6 snrp-200 ssl-1 T19B4.5 T23H2.3 T24B8.7 taf-6.2 tat-3 tbc-9 tftc-1 top-3B trr-1 ttc-7 uba-2 ubr-1 ubr-4 ubxn-3 unc-40 vab-1 vbh-1 vps-11 vps-13A vps-13D
vps-15 vps-50 vps-54 vps-8 wrn-1 xpd-1 Y34D9A.7 Y35H6.3 Y39A1A.22 Y41D4B.4 Y50D7A.8 Y53F4B.9 Y54G11A.1 Y56A3A.16 Y57A10A.31 Y59A8B.21 Y71G12B.13 Y75B8A.13 Y92H12A.5 zfr-1 ZK688.5 znfx-1 ztf-20 zyg-8 zyg-9
